Regulator: Tob1 (transducer of ErbB-2.1)
Species: Mus musculus
Database: RegNetwork

Targets (11):
Ccnd1, Cnot7, Cnot8, Pabpc1, Pabpc1l, Pabpc1l2b, Pabpc2, Pabpc4, Pabpc4l, Pabpc5, Pabpc6
